# ocular motor apraxia, Cogan type

Organism: Rattus norvegicus
Source: Alliance of Genome Resources disease annotations
Evidence codes: IEA electronic annotation

An eye disease that is characterized by defective or absent horizontal voluntary eye movements, and defective or absent horizontal ocular attraction movements.

Associated genes (1):
- Dscaml1 (DS cell adhesion molecule-like 1): implicated via orthology, IEA based on dscaml1 (Dre)

Identifier: DOID:0080849
Synonyms: Cogan's syndrome, type 2; COMA; congenital oculomotor apraxia; congenital saccade initiation failure; Ocular Motor Apraxia; Oculomotor Apraxia, Cogan Type
Parent terms: is a apraxia; is a Cogan syndrome
